Mantis religiosa: curated Gene Ontology annotations
Source: UniProt-GOA
Evidence codes: ISS sequence or structural similarity

extracellular region (cellular component, GO:0005576)
- P86659 (Periviscerokinin-2): located in, ISS
- P86676 (Periviscerokinin-1): located in, ISS
- P86660 (Periviscerokinin-3): located in, ISS
